229 min post first-cleavage Ce
Caenorhabditis elegans, WormBase development annotations

The time period encompassing the 229th minute post first cleavage at 20 Centigrade with respect to Sulston's lineage tree.

Identifier: WBls:0000340
Parent terms: is a occurrent; is a C. elegans life stage occurring during gastrulation; part of gastrulating embryo Ce

Genes expressed at this stage: WBPaper00040986 (108):
pgp-2, his-72, pal-1, lin-32, nob-1, mab-5, mnm-2, zip-8, C50F7.5, vab-7, attf-4, dpl-1, cnd-1, tbx-38, zip-9, glp-1, swsn-7, egl-27, B0310.2, pros-1, pes-1, nhr-67, hlh-16, mep-1, cdc-5L,
pax-3, sma-9, nfyb-1, egl-5, C25D7.10, R144.3, sdz-28, hmg-1.2, eef-1A.1, ceh-6, mir-57, tbx-9, elt-2, rad-54.L2, tps-2, T22C8.3, hlh-26, lin-1, dmd-4, nhr-23, ref-2, ceh-21, nhr-25, lsy-27, nhr-68,
hlh-1, sup-37, ref-1, myrf-2, mir-61, nhr-171, lgmn-1, hlh-3, nhr-69, unc-130, alr-1, pha-4, ceh-27, elt-6, tbx-8, cep-1, tbx-35, pbrm-1, lin-11, eor-1, madf-10, ceh-32, F21D5.9, rbm-26, moe-3,
lin-26, mml-1, die-1, tbx-37, ceh-36, sdz-38, lin-39, nhr-49, mel-28, dsl-1, nhr-57, ceh-41, gadr-1, elt-1, nhr-79, dhhc-10, isw-1, F16B12.6, lin-13, ceh-43, nhr-2, dpy-31, pgp-3, lir-2, tbx-11,
tlp-1, ceh-16, cwn-1, fkh-4, hnd-1, attf-2, ges-1, saeg-2
